Organism: Gallus gallus
Source: Gene Ontology annotations
Aspect: biological process
Evidence codes: IEA electronic annotation; ISS sequence or structural similarity

Genes annotated directly (1):
- NOS2 (nitric oxide synthase 2): involved in, IEA; ISS

GO term: prostaglandin secretion
The regulated release of a prostaglandin, any of a group of biologically active metabolites which contain a cyclopentane ring, from a cell or a tissue.
Identifier: GO:0032310
Parent terms: is a prostaglandin transport; is a signal release; is a icosanoid secretion; is a lipid export from cell
